# AGCAGCA

Organism: Sus scrofa
Source: miEAA, miRBase Seed family mature

microRNAs (6):
ssc-miR-15a, ssc-miR-15b, ssc-miR-16, ssc-miR-195, ssc-miR-424-5p, ssc-miR-497
